response to gonadotropin-releasing hormone
Canis lupus familiaris, Gene Ontology annotations

Any process that results in a change in state or activity of a cell or an organism (in terms of movement, secretion, enzyme production, gene expression, etc.) as a result of a gonadotropin-releasing hormone stimulus. Gonadotropin-releasing hormone (GnRH) is a peptide hormone responsible for the release of follicle-stimulating hormone (FSH) and luteinizing hormone (LH) from the anterior pituitary. GnRH is synthesized and released by the hypothalamus.

Identifier: GO:0097210
Synonyms: response to GnRH
Parent terms: is a response to peptide hormone
Child terms with annotated genes: cellular response to gonadotropin-releasing hormone (4)
Aspect: biological process
Evidence codes: IEA electronic annotation

Genes annotated directly (1):
- TCF12 (transcription factor 12): involved in, IEA

Further genes annotated to more specific terms (4):
A0A8I3P898 CRHBP GNRHR GPR173
